# Hemoglobin E-beta-thalassemia major

Organism: Homo sapiens
Source: Orphanet rare diseases and associated genes

Associated genes (1):
- HBB (hemoglobin subunit beta): disease-causing germline mutation(s), PMID:15481886 | disease-causing somatic mutation(s), PMID:21886666

Identifier: ORPHA:715128
Parent terms: is a Hemoglobin E-beta-thalassemia syndrome
